Disease: Progressive familial intrahepatic cholestasis type 2
Species: Homo sapiens
Database: Orphanet rare diseases and associated genes
Description: Progressive familial intrahepatic cholestasis type 2 (PFIC2), a type of progressive familial intrahepatic cholestasis (PFIC), is a severe, neonatal, hereditary disorder in bile formation that is hepatocellular in origin and not associated with extrahepatic features. Initially, PFIC2 was reported under the name Byler syndrome.
Identifier: ORPHA:79304
Parent terms: is a Progressive familial intrahepatic cholestasis

Associated genes (1):
- ABCB11 (ATP binding cassette subfamily B member 11): disease-causing germline mutation(s) (loss of function), PMID:9806540 PMID:15791618
